# Notch receptor processing, ligand-independent

Organism: Mus musculus
Source: Gene Ontology annotations
Aspect: biological process
Evidence codes: ISO sequence orthology

The proteolytic cleavages to the Notch protein that occur prior to ligand binding. A primary cleavage event within the extracellular domain whilst the Notch protein in still in the secretory pathway, leads to the transportation of a processed heterodimer to the cell surface.

Genes annotated directly (1):
- Tm2d3 (TM2 domain containing 3): involved in, ISO

Identifier: GO:0035334
Parent terms: is a protein processing; part of Notch receptor processing
